Cell type: Pre-B cell, Spleen
Species: Mus musculus
Database: CellMarker 2.0
Papers: LncRNA00492 is required for marginal zone B-cell development. Immunology 2021 (PMID 34435359)
Tissue: Spleen
Condition: normal

Marker genes (2):
- Ptprc (protein tyrosine phosphatase receptor type C): reported as B220; experiment (PMID 34435359)
- Il2ra (interleukin 2 receptor, alpha chain): reported as CD25; experiment (PMID 34435359)
